Organism: Mus musculus (genes given as human orthologs)
Source: Harmonizome dataset Allen Brain Atlas Adult Mouse Brain Tissue Gene Expression Profiles
Set type: tissue
Association: gene-tissue associations by differential expression of gene across tissues
Measurement: gene expression by in situ hybridization

High expression (611):
PGK1, TRPM7, OGDH, IGSF23, PCOLCE2, AZGP1, MDH1, IBTK, MIX23, STARD9, MAP2K7, AQP1, APOO, SCARF2, TMEM61, PM20D1, MUL1, PRKDC, NEK9, C4orf51, SUSD1, FOXR1, LIMD1, OGDHL, CYP7A1,
C1QBP, JAK3, OR6F1, PLEKHM2, GPX2, LAMB1, ATG3, HAGHL, MIMS1, SLC31A1, SQSTM1, ALDH2, FKBP2, KL, SRP19, SMG8, HELQ, MAP3K4, ABHD2, DDX59, RECQL4, HADHB, RIT2, ACY3, NDUFB10,
SNAP23, LEMD3, DYNLT3, IGFBP2, NDUFA9, CLDN1, MAP1LC3B, ITPKB, FOXA3, NDUFAF5, CHCHD10, FNDC5, RNF141, CGNL1, NAGLU, UCHL5, CSRP2, CLPTM1, COL11A2, CSGALNACT2, SRP68, NOX1, DMAC2, UQCR10, AUH,
SLC16A1, SF3B2, ASB14, ABCA13, NDUFA3, NDUFAF7, MSH3, ODR4, NICN1, ANKRD34B, ATP11C, TBC1D9, LRPPRC, RABGAP1, SDHB, MISO1, TOP3B, SH2D3C, IFNLR1, COG7, MRPS10, CCT2, TYMP, ELOVL7, CS,
PLEKHN1, FANCM, MRPL20, MKKS, CA5A, EIF3H, USP20, EMB, NDUFA10, CIAPIN1, BOD1L1, DDX52, DPYSL2, APOL2, SCGB3A1, INMT, CFLAR, FBXO7, TCAIM, OSGIN2, ZBTB49, TTR, KRT18, CRISP1, ZNF106,
STRA6, DDX1, TMEM72, MS4A5, ERLIN2, LGALS2, FAM81B, SCAPER, CST3, MDGA1, TPT1, MIER3, UBE2U, GATA1, ACAD8, GAS6, ATP13A2, CDV3, PNPO, ATG9B, RP1, GRSF1, TMX2, CCDC174, GAN,
DSTYK, MAST2, METTL15, PPIB, MSGN1, ZKSCAN5, SOX21, HSPA4L, GLS2, RAVER1, SLC24A5, SV2A, HMOX1, MAP1LC3A, AARD, KRT73, DDX49, PSMC1, AQP11, IVD, SERPINF1, ZNF704, COX7B, LRRC47, FAM135A,
COG5, SOSTDC1, ALDH5A1, PCDHB1, LIN52, NFE2L1, RASSF4, IPO4, CYP2S1, TC2N, GAS2L1, ACBD4, NDUFB8, THOC5, PPA1, MPC2, ISCA2, AP3B2, TTLL7, CLTC, ZFP69, NECAP1, HIGD2A, RABEP1, SRSF9,
ENPP4, BBOF1, DEXI, DESI2, PLEKHG3, RNF217, TMEM250, DGLUCY, SLC22A17, FOLR1, CTSV, VPS29, NT5C3B, LY6G5B, TMEM253, CUL4B, LAMTOR2, IDH3B, CKLF, PPTC7, DLST, BLOC1S5, STIP1, RIDA, GTF2F1,
DMXL1, CLK2, RNF212, PRPF18, PMEPA1, PRR32, PARG, DCAF11, GPATCH11, SDAD1, CORO6, SLC25A3, MRPL34, EIF3J, USP39, SLC10A6, ABCA4, TBC1D15, SELENOO, EXOC3L1, BICD1, LRRC52, TMEM176B, HSPA5, TRIM66,
TGFB2, MTRF1L, TRIM7, LMNTD2, MRPL13, FOXO4, GGA3, RABAC1, TMEM252, MRS2, PHOX2A, RPS17, ATP5MG, PKD2L1, HERPUD1, TXLNG, DRC7, CATSPER2, PDZD7, SLC39A13, YPEL4, GLRX3, CPEB2, KIF9, CYP4F2,
KDM5D, ZNF398, DIP2C, TRAT1, ITGB2, EIF2A, CPT1A, TMEM237, PANX2, CAB39L, MRM1, GTF2E1, UQCR11, TSPYL4, SGK1, RIC3, PATJ, TRAPPC8, IGDCC4, RND2, INHBA, HFE, GPBP1L1, TTC38, SUDS3,
CDS1, OTC, C11orf24, MOXD1, ADGRV1, DDX21, PLEKHH2, CRIP3, WLS, PHKG2, PDPN, MCM8, DHX37, SLC4A5, MARK1, F5, SMIM23, ATAD3A, CLEC4F, CLN8, MRPS7, HYAL2, FAM229B, RLIM, ALDH7A1,
PTPRC, BLOC1S1, ACE, PPP2R3C, PSTK, PRORP, CKB, PRMT9, VSIG10, ZBTB4, CNNM2, LETM1, BICD2, STAU2, KYAT3, TTN, SLC25A39, SRP72, WARS1, FASTKD2, ADAMTSL4, NDUFB5, CPED1, NDUFA1, ZNF326,
STAB2, P3H2, CD69, PABIR1, LAPTM4A, RHOQ, ESRRG, SH3TC1, NSRP1, ELAVL1, FAIM2, AOPEP, NXPE2, SLC25A33, CLDN2, ING1, AHCYL2, KLHL12, LAMA1, PID1, MGAT4B, WASHC5, TYSND1, KIFC3, KIAA2013,
FAU, CHCHD7, UCP3, NDUFS3, ACAD9, PLCL1, SHCBP1L, ATOX1, TBX15, WDFY3, DNAJC1, TUBB1, ATP5MK, CLSTN2, MAVS, ATP5PO, PPP2R2D, NELFB, FANCA, PSMF1, MROH1, KLF1, FZD4, CEP164, OSM,
PGP, GADD45GIP1, RNASET2, PIP5KL1, MON1A, PLBD2, GAL3ST2, TADA2B, NKPD1, GPX4, OLFML1, PABPC1L, CCT3, MPHOSPH8, NIPA1, HNRNPA2B1, C12orf56, KIF1C, GTPBP3, SORL1, SEMA3B, CAND1, SCN1A, SLC25A11, WDR73,
BOLA1, PRKAR2A, OCA2, HNRNPH2, REL, SMPDL3A, PRDM11, CABP7, OSBPL7, TMEM192, UBE2R2, LRRC3C, ISCU, NDUFA5, KLB, FBXO9, MSX1, KPNB1, PHB1, TSPAN12, CLUH, STRA13, NPBWR1, SPSB1, PTRHD1,
AIP, LIPT2, PYROXD1, OXLD1, ANGPTL6, DTNBP1, LGALS3BP, KPLCE, HDHD2, MMEL1, CA14, NIT1, FER, MOB4, NXN, YTHDC2, VCAM1, LUM, IL6R, GPR143, RNASEH1, TP53INP2, ATG2A, RP2, ZNHIT2,
AGO1, C1orf146, USP8, ATP5F1C, FXYD1, UBE2D2, IL11RA, ACBD5, NANOS3, FXR1, ZNF585A, CD82, OAT, VEGFD, PRMT3, HECTD1, LDAH, IRGQ, CEP85, CAPN15, MCM9, AK3, ZNF329, PDE12, SAE1,
FBXO33, OR8D4, NDC1, BEND3, SLC35B3, ADPRH, C16orf86, MIER1, SPAG4, NDUFS8, CGAS, DDX60, SH2D1B, FYTTD1, RTRAF, RGN, POM121L2, ACOT4, ELOVL5, CCDC43, NOM1, MTHFD1, RALGPS1, TMEM207, STEAP2,
OPA1, TAS2R39, SH3BGRL2, NPM3, GOLGB1, SLC18A1, KBTBD3, PREP, COQ6, TMTC3, TRIM37, LRRC10B, PRKAR1A, ZC4H2, SOD3, CLEC4D, GREB1L, CCDC117, TCN2, EBAG9, MRPS6, RAB33B, VPS35L, PLEKHS1, NKIRAS1,
EPHX1, ZNF276, MVB12A, ENO3, EXOSC1, DEPDC5, SUCNR1, RHOV, F13A1, SIGLEC8, COL8A1, STEAP1, C6orf118, TAFA5, ACAD11, KLC4, MKRN2OS, GORASP2, ZNF112, TTC39B, EIF4E2, SLC25A17, SGCB, PDHX, ARL6IP6,
RAP1GAP2, MECR, COL8A2, KLRD1, RBM47, SMAD1, CLDN23, SNORC, CLGN, PGCKA1, LRRCC1, MRPL49, TNS1, PYGB, KCNH2, TRMT2B, SFXN4, CNST, CANX, RUVBL1, F11, TLR8, PBXIP1, IZUMO1, HEMK1,
DUSP28, KCND1, MKNK2, EFS, ZNRF4, HPDL, FSCN3, ARL5A, CDR2L, SLC60A2, TBXAS1

Low expression (401):
RAD54B, RNPC3, MISP, LAP3, DAB1, TSPAN14, RPAP2, EPN2, LHX2, DHFR, SPINDOC, TMEM144, IL18R1, SMC4, MIMS2, SERPINA1, THAP1, VSIR, ARHGAP17, KLK12, HOXC12, OPLAH, METAP2, ARG1, DNASE1L3,
FGG, NATD1, CAV3, CDK19, KLHL10, ACO1, APPBP2, FIGLA, EEPD1, EXTL3, IL2RB, DOK3, MGAT1, NCAPH, POLR2C, RHEBL1, TTC8, ZMAT5, RCC1, PLA2G15, LIPG, NEUROD4, SLC16A11, ZSWIM1, SMC5,
BNC1, RNF144B, SECISBP2L, SERPINI2, POLR3H, INPP1, NXNL1, LSM11, SIRPB1, LOXL4, TENM4, VAX1, CBX2, AMBN, KCNH5, RASSF1, TOMM6, GNMT, RAD51AP1, ZSCAN20, P3H3, FAM180A, PELI1, PCDHGA12, MOV10,
SERPINB13, AP5M1, SNX24, JPH4, CDKL5, GSC, PACRGL, HBS1L, EVA1C, ZNF22, ARSI, CYRIA, SQOR, UCMA, KRI1, PPP1R9B, TMEM213, BTBD3, CDCA5, PRMT2IP, PLB1, LITAF, GET4, ARPP21, SPTLC3,
CHST6, LRRC25, SHTN1, AIPL1, XRCC2, GRPR, CDH16, ZPR1, PPWD1, TNRC18, PIERCE2, RAB5C, RIMS2, E2F1, MTMR9, DPF1, RP1L1, GTF2E2, SLC17A9, BRINP1, DHRS11, CRLS1, SSTR4, IFT57, OR8H1,
EIF3M, RASL10A, ARG2, F2RL1, PQBP1, ACSF3, TLCD4, LHX6, CHST4, SLC17A4, FUBP1, PCDHA7, XPO1, SSH2, TGFB1I1, SKA2, GCH1, PRSS12, DGKK, STMN4, MUC13, SERPINA10, ZSWIM3, PLEKHG5, CDCA3,
VMA22, RPS6KB1, MAN1C1, JAM2, THBS4, RARS2, MYADM, EFNA5, CHST9, ANGPT2, CBR3, CRY2, METTL22, MTERF4, ARHGEF6, NARS2, ETV4, HSD17B4, TOP2A, SGCZ, AVP, RCAN1, LAMC1, CNGA1, NUP88,
UQCC4, NFU1, AADAC, LRRC42, SSH3, MAJIN, HS3ST1, PLAC1, PRKAG2, ARHGEF2, FERMT1, PRSS23, GAB3, POP4, NTM, ILKAP, SEBOX, NUPR1, SORCS3, SPINK1, PLK4, NOP16, CCDC59, MICAL1, H2AC15,
CD300E, SSRP1, DUOXA1, MID1IP1, MCM3, CDC25C, NABP2, DNTTIP1, MARCKSL1, EPHA7, GABRA4, GIN1, ETV5, EIF4EBP2, MUC15, CD300C, POF1B, SHANK3, SSTR1, HGD, TMCC3, GLG1, SLC66A1, CALB1, DSG1,
RBM19, SLC38A11, LECT2, DGKG, S100G, CERCAM, CDH4, LPAR4, DKKL1, MYOZ1, B3GNT3, UNG, GNAO1, YY1, SLC25A38, GLOD4, VASH1, LIX1, CCN3, PLPPR5, PES1, SLC14A2, GRK5, KCNQ5, ITGB7,
CDKN1B, SLC6A6, BRD3, RFC3, GLOD5, CZIB, RGS18, MYO1G, CUL2, MFAP2, SPATA2L, SCYL3, ARF3, CLDN8, TBC1D16, GOLGA7, MPZL1, CD5, B3GALNT1, TRAF1, PLXNC1, LINGO1, NOX4, CSN3, RNASE10,
LRIT2, SGCE, CA4, CCDC169, ERLEC1, KCNK16, WDR5, KRAS, NR3C1, RAMP1, BCL11B, FCER2, MATN1, GRHL1, PCSK1, PRKAR2B, KCNJ6, CIMIP5, CASP4, CCL28, SI, HTRA1, RETREG1, GABRB2, RIMS3,
NPY, BHLHA15, TMEFF1, FGD2, GDF6, XKR4, DDX39B, VTI1B, RBSN, ILF2, SYPL2, P2RX1, GSC2, ACTL9, HSPA1L, FAT4, C14orf39, PKDREJ, PAN3, POU2F1, TRAFD1, TREM1, KCNB1, CINP, ZDHHC4,
PFAS, PDE4B, PTDSS2, MRNIP, PPP2R2C, NUDT21, DDAH1, P2RX7, ST8SIA2, SNX11, OR10S1, SMPD4, OR10P1, CRACDL, LYZL1, BCL7C, STC2, KIF4A, NR4A1, KDM3A, RORB, NME3, METTL8, SPP2, TBC1D10A,
AUP1, EFCAB6, NPY1R, SLC33A2, MLF2, SLC9A9, CCIN, POU4F3, VPS37C, PTPRU, SNRNP70, ENOX1, PROC, HTR1A, HACD2, TMEM121B, UHRF1, TBR1, CR1L, POLR2H, NMD3, C1orf185, HP, DSC3, STAT5B,
FLI1, HARS2, PRSS16, PHF23, SUGP2, RSPO4, GBP5, CCDC77, THAP2, TUBG2, TCEAL7, SUMO2, SLX9, C3AR1, DYNC1LI1, MIOS, HRAS, UBE2H, NAA35, LONRF3, SLC31A2, HPS1, ZEB2, APBB1IP, PDE1A,
TMC8

Gene set: r5 part of parvocellular medial vestibular nucleus
